GO term: cellular response to methylmercury
Species: Rattus norvegicus
Database: Gene Ontology annotations
Description: Any process that results in a change in state or activity of a cell (in terms of movement, secretion, enzyme production, gene expression, etc.) as a result of a methylmercury stimulus.
Identifier: GO:0071406
Synonyms: cellular response to CH3-Hg+; cellular response to MeHg+
Parent terms: is a response to methylmercury
Aspect: biological process
Evidence codes: IEP expression pattern

Genes annotated directly (1):
- Hsd3b1 (hydroxy-delta-5-steroid dehydrogenase, 3 beta- and steroid delta-isomerase 1): involved in, IEP PMID:2253967
